# peroxisome signal sequence receptor activity

Organism: Saccharomyces cerevisiae S288C
Source: Gene Ontology annotations
Aspect: molecular function
Evidence codes: IDA direct assay; IEA electronic annotation; IMP mutant phenotype; IPI physical interaction; ISS sequence or structural similarity

Binding to a peroxisomal targeting sequence, a short stretch of amino acids found in a protein that acts as a signal to localize the protein to the peroxisome.

Genes annotated directly (4):
- PEX7 (Pex7p): enables, IDA PMID:23812376; IPI with POT1 (has input POT1) PMID:8636211; IDA PMID:8670791; IEA
- PEX9 (Pex9p): enables, ISS PMID:27678487
- PEX19 (Pex19p): enables, IPI with PEX17 (has input PEX17) PMID:16679311
- PEX5 (Pex5p): enables, IMP PMID:11154700; IDA (part of protein import into peroxisome matrix; directly positively regulates protein carrier activity) PMID:35768507; IDA PMID:7980572

Identifier: GO:0000268
Synonyms: PTS receptor
Parent terms: is a signal sequence receptor activity
